GO term: protein-ribulosamine 3-kinase activity
Species: Xenopus tropicalis
Database: Gene Ontology annotations
Description: Catalysis of the reaction: ATP + a [protein]-N6-D-ribulosyl-L-lysine = ADP + a [protein]-N6-(3-O-phospho-D-ribulosyl)-L-lysine.
Identifier: GO:0102193
Parent terms: is a phosphotransferase activity, alcohol group as acceptor; is a catalytic activity, acting on a protein
Aspect: molecular function
Evidence codes: IEA electronic annotation

Genes annotated directly (2):
- fn3k (fructosamine 3 kinase): enables, IEA
- fn3krp (fructosamine 3 kinase related protein): enables, IEA
